# WAY-349973

Organism: Homo sapiens
Source: Probes & Drugs

Targets (5):
- PLA2G1B (phospholipase A2 group IB): biochemical pActivity 4.94
- HSD17B10 (hydroxysteroid 17-beta dehydrogenase 10): biochemical pActivity 4.4
- TSHR (thyroid stimulating hormone receptor): biochemical pActivity 4.5
- PTPN11 (protein tyrosine phosphatase non-receptor type 11): biochemical pActivity 4.7
- ATG4B (autophagy related 4B cysteine peptidase): biochemical pActivity 5.26
